Organism: Mus musculus
Source: MSigDB 2026.2.Mm, Reactome pathways

Members (11):
Col4a1, Col4a2, Col4a5, Col4a6, Itga6, Itga7, Itgb1, Lama4, Megf11, Nid1, Nid2

Set: REACTOME_LAMININ_INTERACTIONS
Laminin interactions
Exact source: R-MMU-3000157
